# S-adenosylmethionine biosynthetic process

Organism: Saccharomyces cerevisiae S288C
Source: Gene Ontology annotations
Aspect: biological process
Evidence codes: IBA biological aspect of ancestor; IEA electronic annotation; IMP mutant phenotype; RCA reviewed computational analysis

The chemical reactions and pathways resulting in the formation of S-adenosylmethionine, S-(5'-adenosyl)-L-methionine, an important intermediate in one-carbon metabolism.

Genes annotated directly (3):
- ERC1 (Erc1p): involved in, IMP PMID:18592490
- SAM1 (methionine adenosyltransferase SAM1): involved in, IMP PMID:17426150; IEA; IBA; RCA
- SAM2 (methionine adenosyltransferase SAM2): involved in, IMP PMID:17426150; IEA; IBA; RCA

Identifier: GO:0006556
Synonyms: S-adenosyl methionine biosynthesis; S-adenosyl methionine biosynthetic process; S-adenosylmethionine anabolism; S-adenosylmethionine biosynthesis; S-adenosylmethionine formation; S-adenosylmethionine synthesis
Parent terms: is a sulfur compound biosynthetic process; is a S-adenosylmethionine metabolic process
